Organism: Xenopus tropicalis
Source: Gene Ontology annotations
Aspect: molecular function
Evidence codes: IBA biological aspect of ancestor

Genes annotated directly (1):
- actg1 (actin gamma 1): enables, IBA

GO term: structural constituent of postsynaptic actin cytoskeleton
The action of a molecule that contributes to the structural integrity of a postsynaptic actin cytoskeleton.
Identifier: GO:0098973
Parent terms: is a structural constituent of cytoskeleton; is a structural constituent of postsynapse
